CARNMT1 (Homo sapiens): relations recorded in curated interaction databases

CARNMT1 interacts with APP (BioGRID) [PMID 21244100, 21832049]; BRIP1 (IntAct/BioGRID) [PMID 26186194, 28514442, 33961781]; BTBD1 (IntAct/BioGRID) [PMID 28514442, 33961781]; C1QL4 (IntAct/BioGRID) [PMID 28514442, 33961781]; C3orf49 (BioGRID) [PMID 33961781]; CA6 (BioGRID) [PMID 33961781]; CCP110 (IntAct) [PMID 35709258]; CDK5RAP1 (IntAct/BioGRID) [PMID 26186194, 28514442, 33961781]; CHCHD10 (IntAct/BioGRID) [PMID 28514442, 33961781]; CIMAP1C (IntAct/BioGRID) [PMID 26186194, 28514442, 33961781]; CNTLN (BioGRID) [PMID 26186194, 33961781]; CPA5 (IntAct/BioGRID) [PMID 28514442, 33961781]; CUL4A (BioGRID) [PMID 26186194]; DCANP1 (BioGRID) [PMID 33961781]; DTL (IntAct/BioGRID) [PMID 26186194, 28514442, 33961781]; GLE1 (IntAct/BioGRID) [PMID 26186194, 28514442, 33961781]; GNG5 (BioGRID) [PMID 33961781]; GRXCR1 (BioGRID) [PMID 33961781]; HDAC1 (IntAct/BioGRID) [PMID 28514442, 33961781]; KCTD3 (IntAct/BioGRID) [PMID 26186194, 28514442, 33961781]; KIF11 (BioGRID) [PMID 26186194]; KLHL7 (IntAct/BioGRID) [PMID 26186194, 28514442, 33961781]; LENG9 (IntAct/BioGRID) [PMID 26186194, 28514442, 33961781]; LUZP1 (IntAct/BioGRID) [PMID 26186194, 28514442, 33961781]; MAP3K7 (IntAct/BioGRID) [PMID 26186194, 28514442, 33961781].
CARNMT1 interacts with MAP7 (IntAct/BioGRID) [PMID 26186194, 28514442, 33961781]; MKRN2 (IntAct/BioGRID) [PMID 26186194, 28514442, 33961781]; NEDD9 (BioGRID) [PMID 33961781]; NR2E1 (IntAct/BioGRID) [PMID 26186194, 28514442, 33961781]; NR3C2 (IntAct/BioGRID) [PMID 26186194, 28514442, 33961781]; NUP42 (IntAct/BioGRID) [PMID 26186194, 28514442, 33961781]; ODAPH (IntAct/BioGRID) [PMID 28514442, 33961781]; OSBPL1A (IntAct/BioGRID) [PMID 26186194, 28514442, 33961781]; PARN (IntAct/BioGRID) [PMID 26186194, 28514442]; PLEKHG6 (IntAct/BioGRID) [PMID 28514442, 33961781]; PNMA5 (IntAct/BioGRID) [PMID 28514442, 33961781]; RBM22 (BioGRID) [PMID 26186194]; RNF113A (IntAct/BioGRID) [PMID 26186194, 28514442, 33961781, 35819319]; SARM1 (IntAct/BioGRID) [PMID 26186194, 28514442, 33961781]; SHFL (BioGRID) [PMID 33961781]; SOAT1 (IntAct/BioGRID) [PMID 28514442, 33961781]; SPANXN4 (BioGRID) [PMID 33961781]; TAB1 (IntAct/BioGRID) [PMID 26186194, 28514442, 33961781]; TAB2 (IntAct/BioGRID) [PMID 26186194, 28514442, 33961781]; TNFRSF10A (IntAct/BioGRID) [PMID 28514442, 33961781]; TPP2 (IntAct/BioGRID) [PMID 26186194, 28514442, 33961781]; U2AF1 (IntAct/BioGRID) [PMID 28514442, 32296183, 33961781]; ZBTB2 (IntAct/BioGRID) [PMID 26186194, 28514442, 33961781]; ZBTB25 (IntAct/BioGRID) [PMID 26186194, 28514442, 33961781]; ZC3H18 (IntAct/BioGRID) [PMID 26186194, 28514442, 33961781].
CARNMT1 interacts with ZFC3H1 (IntAct/BioGRID) [PMID 28514442, 33961781].